Disease: thyroid gland disease
Species: Caenorhabditis elegans
Database: Alliance of Genome Resources disease annotations
Description: An endocrine system disease that is located in the thyroid.
Identifier: DOID:50
Synonyms: Thyroid Disease; Thyroid Diseases
Parent terms: is a endocrine system disease
Child terms with annotated genes: goiter (30); hypothyroidism (110); hyperthyroxinemia (3); euthyroid sick syndrome (1); thyroiditis (9); hyperthyroidism (82); thyroid malformation (2); Thyroid Neoplasms (53)
Evidence codes: IEA electronic annotation

Associated genes (21):
- cdk-1 (Cyclin-dependent kinase 1): marker via orthology, IEA based on Cdk1 (Rno)
- chil-11 (GH18 domain-containing protein): marker via orthology, IEA based on CHI3L1 (Hsa)
- chil-13 (GH18 domain-containing protein): marker via orthology, IEA based on CHI3L1 (Hsa)
- chil-15 (GH18 domain-containing protein): marker via orthology, IEA based on CHI3L1 (Hsa)
- chil-17 (GH18 domain-containing protein): marker via orthology, IEA based on CHI3L1 (Hsa)
- chil-18 (GH18 domain-containing protein): marker via orthology, IEA based on CHI3L1 (Hsa)
- chil-2 (GH18 domain-containing protein): marker via orthology, IEA based on CHI3L1 (Hsa)
- chil-23 (GH18 domain-containing protein): marker via orthology, IEA based on CHI3L1 (Hsa)
- chil-24 (GH18 domain-containing protein): marker via orthology, IEA based on CHI3L1 (Hsa)
- chil-8 (GH18 domain-containing protein): marker via orthology, IEA based on CHI3L1 (Hsa)
- cht-1 (putative endochitinase): marker via orthology, IEA based on CHI3L1 (Hsa)
- daf-18 (Phosphatidylinositol 3,4,5-trisphosphate 3-phosphatase and dual-specificity protein phosphatase daf-18): implicated via orthology, IEA based on PTEN (Hsa) | marker via orthology, IEA based on PTEN (Hsa)
- epac-1 (Rap guanine nucleotide exchange factor 1): marker via orthology, IEA based on RAPGEF3 (Hsa)
- F53A10.2 (Rap-GAP domain-containing protein): marker via orthology, IEA based on RAP1GAP (Hsa)
- golg-5 (Golgin-84): implicated via orthology, IEA based on GOLGA5 (Hsa)
- lam-3 (Laminin subunit alpha lam-3): marker via orthology, IEA based on Lama2 (Rno)
- lin-45 (Raf homolog serine/threonine-protein kinase): implicated via orthology, IEA based on BRAF (Hsa)
- sek-1 (Dual specificity mitogen-activated protein kinase kinase sek-1): marker via orthology, IEA based on MAP2K3 (Hsa)
- sod-2 (Superoxide dismutase): implicated via orthology, IEA based on SOD2 (Hsa)
- sod-3 (Superoxide dismutase): implicated via orthology, IEA based on SOD2 (Hsa)
- trt-1 (Telomerase reverse transcriptase): implicated via orthology, IEA based on TERT (Hsa)

Further genes annotated to more specific terms (213):
apl-1, aqp-1, aqp-2, aqp-3, aqp-7, aqp-8, arx-7, atgl-1, atm-1, atp-3, atp-5, bet-1, bli-3, C32D5.12, C35A11.4, C46H11.3, cah-3, cah-5, cah-6, cav-1, cdka-1, cec-1, ced-3, ceh-24, ceh-28,
cpl-1, ctl-1, ctl-2, ctl-3, cts-1, cwn-1, cyd-1, cyp-29A3, daf-12, daf-2, daf-7, dcr-1, dep-1, dhp-1, dhp-2, doxa-1, duox-2, egl-38, egrh-1, egrh-2, elt-1, exc-7, F13H8.2, F53H8.3, F56A4.3,
F56A4.4, fdgt-1, fer-1, fkb-2, fkh-6, fshr-1, glb-14, glb-34, gpx-3, gpx-4, gpx-5, grd-1, grd-11, grd-2, grk-2, gsnl-1, gspd-1, gsr-1, gst-1, gst-10, gst-23, gst-25, gst-41, hmp-2, hog-1,
hsp-60, ifa-1, ifa-3, kin-2, lad-2, let-268, let-60, lev-11, lrp-1, maph-1.1, maph-1.2, mcm-7, mes-2, mop-25.1, mop-25.2, mpk-1, mthf-1, mua-6, myo-1, myo-2, myo-3, myo-5, ncam-1, ndua-13, nex-2,
nhr-116, nhr-129, nhr-136, nhr-141, nhr-147, nhr-148, nhr-149, nhr-152, nhr-154, nhr-168, nhr-173, nhr-186, nhr-2, nhr-206, nhr-207, nhr-208, nhr-209, nhr-221, nhr-36, nhr-48, nhr-60, nhr-93, nhx-1, pamn-1, par-4,
pat-3, pax-2, pbo-4, pbs-1, pcn-1, pgal-1, pghm-1, phka-1, pop-1, ptl-1, ptpn-22, R09B5.11, R09H10.3, rnt-1, rpm-1, rpms-1, rrsr-1, sca-1, set-16, sex-1, skpo-1, slc-25A42, slc-5A12, sod-1, sod-5,
srdf-2.1, srdf-2.2, srgp-1, srp-2, srp-6, srp-7, srp-8, strl-1, sul-2, sulp-3, sulp-7, sulp-8, sup-18, tin-44, tra-1, trhr-1, ubr-1, ugt-10, ugt-12, ugt-13, ugt-15, ugt-16, ugt-17, ugt-18, ugt-19,
ugt-20, ugt-21, ugt-22, ugt-23, ugt-25, ugt-26, ugt-27, ugt-29, ugt-32, ugt-34, ugt-44, ugt-45, ugt-46, ugt-47, ugt-48, ugt-49, ugt-50, ugt-61, ugt-62, ugt-66, ugt-67, ugt-7, ugt-8, unc-104, unc-30,
unc-54, ver-1, ver-3, ver-4, vha-1, vha-2, W01C8.5, wrt-4, wrt-7, Y37A1A.3, Y45G12C.3, ZK563.2, ZK697.8
